microRNA set: negative regulation of smooth muscle cell migration (GO:0014912)
Species: Homo sapiens
Database: miEAA, GO Annotations indirect mature

microRNAs (348):
hsa-miR-520h, hsa-miR-514b-5p, hsa-miR-3928-5p, hsa-miR-4772-3p, hsa-miR-3925-5p, hsa-miR-6788-5p, hsa-miR-3125, hsa-miR-6739-5p, hsa-miR-99b-5p, hsa-miR-6787-3p, hsa-miR-875-3p, hsa-miR-4770, hsa-miR-4264, hsa-miR-520g-3p, hsa-miR-186-5p, hsa-miR-4726-3p, hsa-miR-4722-3p, hsa-miR-765, hsa-miR-6728-5p, hsa-miR-380-3p, hsa-miR-4662b, hsa-miR-6892-3p, hsa-miR-616-3p, hsa-miR-6880-5p, hsa-miR-545-5p,
hsa-miR-3689d, hsa-miR-450a-1-3p, hsa-miR-8062, hsa-miR-8485, hsa-miR-548az-5p, hsa-miR-331-5p, hsa-miR-6513-3p, hsa-miR-548aa, hsa-miR-148b-3p, hsa-miR-1199-5p, hsa-miR-203a-3p, hsa-miR-548az-3p, hsa-miR-6740-5p, hsa-miR-6747-3p, hsa-miR-211-5p, hsa-miR-297, hsa-miR-892b, hsa-miR-371b-3p, hsa-miR-323b-3p, hsa-miR-8055, hsa-miR-449b-3p, hsa-miR-6852-3p, hsa-miR-6859-5p, hsa-miR-6088, hsa-miR-1224-5p,
hsa-miR-4797-3p, hsa-miR-5705, hsa-miR-545-3p, hsa-miR-3616-5p, hsa-miR-30c-5p, hsa-miR-4465, hsa-miR-7847-3p, hsa-miR-4521, hsa-miR-373-5p, hsa-miR-520d-5p, hsa-miR-548t-3p, hsa-miR-548ar-3p, hsa-miR-3153, hsa-miR-205-5p, hsa-miR-4755-3p, hsa-miR-30a-5p, hsa-miR-204-5p, hsa-miR-6077, hsa-miR-3150b-3p, hsa-miR-16-2-3p, hsa-miR-29a-5p, hsa-miR-877-3p, hsa-miR-122-5p, hsa-miR-4633-5p, hsa-miR-4328,
hsa-miR-3192-3p, hsa-miR-769-3p, hsa-miR-10a-5p, hsa-miR-23b-5p, hsa-miR-3190-3p, hsa-miR-5006-5p, hsa-miR-455-3p, hsa-miR-6806-3p, hsa-miR-587, hsa-miR-6802-3p, hsa-miR-6770-5p, hsa-miR-9500, hsa-miR-4784, hsa-miR-92a-3p, hsa-miR-6832-3p, hsa-miR-140-5p, hsa-miR-6878-5p, hsa-miR-4469, hsa-miR-6780a-5p, hsa-miR-4689, hsa-miR-3934-5p, hsa-miR-3613-3p, hsa-miR-5692a, hsa-miR-301a-3p, hsa-miR-324-3p,
hsa-miR-185-5p, hsa-miR-548n, hsa-miR-1197, hsa-miR-583, hsa-miR-3909, hsa-miR-3176, hsa-miR-6867-5p, hsa-miR-34c-3p, hsa-miR-3915, hsa-miR-1253, hsa-miR-5006-3p, hsa-miR-30b-5p, hsa-miR-1238-5p, hsa-miR-573, hsa-miR-342-3p, hsa-miR-548a-3p, hsa-miR-942-5p, hsa-miR-6751-3p, hsa-miR-1304-3p, hsa-miR-4306, hsa-miR-567, hsa-miR-363-3p, hsa-miR-3145-3p, hsa-miR-4748, hsa-miR-653-5p,
hsa-miR-144-3p, hsa-miR-100-5p, hsa-miR-625-3p, hsa-miR-454-3p, hsa-miR-7-5p, hsa-miR-192-5p, hsa-miR-1247-3p, hsa-miR-4678, hsa-miR-190a-3p, hsa-miR-195-3p, hsa-miR-4694-5p, hsa-miR-656-3p, hsa-miR-6858-5p, hsa-miR-4695-3p, hsa-miR-301b-3p, hsa-miR-6727-3p, hsa-miR-4758-5p, hsa-miR-9-5p, hsa-miR-4268, hsa-miR-148b-5p, hsa-miR-138-5p, hsa-miR-26a-5p, hsa-miR-3689c, hsa-miR-6506-5p, hsa-miR-766-5p,
hsa-miR-5579-5p, hsa-miR-3145-5p, hsa-miR-5585-3p, hsa-miR-501-5p, hsa-miR-26b-5p, hsa-miR-197-3p, hsa-miR-362-3p, hsa-miR-4446-5p, hsa-miR-130b-3p, hsa-miR-1909-5p, hsa-miR-3140-3p, hsa-miR-6513-5p, hsa-miR-3920, hsa-miR-4426, hsa-miR-6822-5p, hsa-miR-1281, hsa-miR-6791-3p, hsa-miR-411-3p, hsa-miR-331-3p, hsa-miR-30d-5p, hsa-miR-379-3p, hsa-miR-3119, hsa-miR-4719, hsa-miR-1-3p, hsa-miR-7977,
hsa-miR-619-5p, hsa-miR-101-3p, hsa-miR-5703, hsa-miR-3122, hsa-miR-4708-5p, hsa-miR-6749-3p, hsa-miR-486-5p, hsa-miR-3670, hsa-miR-302f, hsa-miR-6750-5p, hsa-miR-5582-3p, hsa-miR-148a-3p, hsa-miR-3977, hsa-miR-524-5p, hsa-miR-3928-3p, hsa-miR-499b-3p, hsa-miR-4434, hsa-miR-6779-5p, hsa-miR-1297, hsa-let-7c-3p, hsa-miR-548ap-3p, hsa-miR-563, hsa-miR-1306-3p, hsa-miR-223-5p, hsa-miR-1237-3p,
hsa-miR-3666, hsa-miR-6083, hsa-miR-3916, hsa-miR-6816-3p, hsa-miR-152-3p, hsa-miR-1299, hsa-miR-338-5p, hsa-miR-25-3p, hsa-miR-3689b-3p, hsa-miR-3157-3p, hsa-miR-367-3p, hsa-miR-6829-3p, hsa-miR-99a-5p, hsa-miR-145-5p, hsa-miR-616-5p, hsa-miR-30b-3p, hsa-miR-4766-5p, hsa-miR-92b-3p, hsa-miR-580-3p, hsa-miR-6736-3p, hsa-miR-224-5p, hsa-miR-17-5p, hsa-miR-6128, hsa-miR-3163, hsa-miR-5000-5p,
hsa-miR-4755-5p, hsa-miR-6890-3p, hsa-miR-143-3p, hsa-miR-4531, hsa-miR-6851-5p, hsa-miR-18a-3p, hsa-miR-1277-5p, hsa-miR-4796-3p, hsa-miR-1264, hsa-miR-4516, hsa-miR-193a-3p, hsa-miR-431-5p, hsa-miR-1913, hsa-miR-6854-5p, hsa-miR-3689a-3p, hsa-miR-511-3p, hsa-miR-377-5p, hsa-miR-1976, hsa-miR-3120-3p, hsa-miR-218-5p, hsa-miR-3124-3p, hsa-miR-124-3p, hsa-miR-655-5p, hsa-miR-519d-5p, hsa-miR-759,
hsa-miR-4307, hsa-miR-3913-5p, hsa-miR-193b-3p, hsa-miR-1226-3p, hsa-miR-6744-3p, hsa-miR-532-5p, hsa-miR-5011-5p, hsa-miR-6852-5p, hsa-miR-4425, hsa-miR-3646, hsa-miR-4303, hsa-miR-4789-3p, hsa-miR-98-5p, hsa-miR-1229-3p, hsa-miR-30c-1-3p, hsa-miR-499a-3p, hsa-miR-548m, hsa-miR-8085, hsa-miR-548t-5p, hsa-miR-6742-3p, hsa-miR-4653-5p, hsa-miR-1273h-5p, hsa-miR-23a-5p, hsa-miR-18b-3p, hsa-miR-30c-2-3p,
hsa-miR-764, hsa-miR-603, hsa-miR-3973, hsa-miR-329-3p, hsa-miR-330-3p, hsa-miR-4773, hsa-miR-6731-5p, hsa-miR-4797-5p, hsa-miR-5089-5p, hsa-miR-1252-3p, hsa-miR-6507-5p, hsa-miR-32-5p, hsa-miR-6830-3p, hsa-miR-139-3p, hsa-miR-372-5p, hsa-miR-4295, hsa-miR-380-5p, hsa-miR-5584-5p, hsa-miR-642a-5p, hsa-miR-584-5p, hsa-miR-548e-3p, hsa-miR-4757-5p, hsa-miR-3921, hsa-miR-2276-5p, hsa-miR-4279,
hsa-miR-5190, hsa-miR-106a-3p, hsa-miR-1343-3p, hsa-miR-4647, hsa-miR-4495, hsa-miR-6086, hsa-miR-513c-5p, hsa-miR-130a-3p, hsa-miR-210-3p, hsa-miR-885-3p, hsa-miR-450b-3p, hsa-miR-4464, hsa-miR-4713-3p, hsa-miR-548p, hsa-miR-4762-3p, hsa-miR-371a-5p, hsa-miR-638, hsa-miR-8080, hsa-miR-4261, hsa-miR-6134, hsa-miR-6874-3p, hsa-miR-548f-3p, hsa-miR-4644, hsa-miR-3941, hsa-miR-125a-3p,
hsa-miR-574-5p, hsa-miR-4485-5p, hsa-miR-375-3p, hsa-miR-371b-5p, hsa-miR-6733-5p, hsa-miR-6882-5p, hsa-miR-30e-5p, hsa-miR-3922-3p, hsa-miR-6783-3p, hsa-miR-548l, hsa-miR-623, hsa-miR-5571-5p, hsa-miR-1270, hsa-miR-3658, hsa-miR-1287-3p, hsa-miR-335-5p, hsa-miR-510-3p, hsa-miR-34a-3p, hsa-miR-4733-3p, hsa-miR-197-5p, hsa-miR-660-3p, hsa-miR-887-5p, hsa-miR-5580-3p
